# hsa-miR-337-5p

Organism: Homo sapiens
Source: DIANA-TarBase v9

Targets supported by HITS-CLIP (893):
AAK1, ABCA3, ABCF1, ABCG4, ABLIM3, ACAA2, ACAP2, ACSL1, ACTL6B, ACTR3B, ADAM22, ADAM32, ADAM9, ADAMTS3, ADAMTS9, ADGRL2, ADGRV1, ADNP, AFF1, AFF4, AGFG1, AHCTF1, AKAP11, AKAP13, AKT3,
ALDH1B1, ALDH1L1, ALDH5A1, AMER2, AMFR, AMPH, ANKRD11, ANKRD13A, AP1S2, AP2B1, AP5M1, APBA1, APC, APEH, APMAP, APPBP2, ARF1, ARFGEF3, ARHGAP1, ARHGAP12, ARHGAP35, ARHGDIA, ARHGEF3, ARID5B, ARK2N,
ARL3, ARMC8, ARMCX3, ARRDC2, ASB18, ASB3, ASH1L, ATE1, ATF6, ATF7IP, ATG3, ATG4C, ATP1A1, ATP2B1, ATP2B2, ATP2B4, ATP2C1, ATP5F1B, ATP5MJ, ATP8A2, ATP9B, ATRNL1, ATRX, ATXN1, ATXN2,
B3GAT2, B3GAT3, BAG5, BAIAP3, BARD1, BAZ1B, BBX, BCAS1, BCAS3, BCL2L2, BHLHE40, BIRC6, BIVM, BLTP1, BMP2K, BMPR2, BORCS5, BSN, BTAF1, BTBD1, BTF3L4, C11orf68, C5orf24, C8orf44-SGK3, C9orf72,
CACNA1C, CACNA2D1, CACUL1, CACYBP, CADM2, CADM3, CADPS, CALR, CAMK1D, CAMSAP2, CAPRIN1, CASK, CASP2, CBR1, CCDC127, CCDC59, CCDC93, CCT2, CCT4, CDC42BPA, CDC42EP4, CDC73, CDK12, CDK17, CDV3,
CDYL, CELA3A, CELF3, CELF4, CENATAC, CEP170, CEP85L, CFAP70, CHD3, CHD4, CHD6, CHMP5, CHP1, CIAO2B, CKAP5, CKMT1A, CLASP1, CLASP2, CLCN3, CLCN4, CLCN5, CLEC5A, CLIP4, CLOCK, CLTC,
CNDP1, CNR1, CNTN1, CNTNAP4, CNTNAP5, COA6, COG3, COG5, COG7, COL24A1, COL4A1, COLGALT1, COPB2, COPE, COPG1, COPS4, COPS9, COQ8A, COX6A1, CPSF2, CPSF6, CRAMP1, CREBBP, CRKL, CRLF3,
CSGALNACT1, CSMD1, CSPG4, CTIF, CTTNBP2NL, CUL4A, CWC27, CWF19L2, CX3CL1, CYB5R3, CYBB, CYFIP1, D2HGDH, DAG1, DAXX, DBN1, DCTN2, DCTN3, DDB1, DDX19A, DDX46, DDX59, DHDDS, DHTKD1, DHX9,
DIAPH1, DICER1, DIP2C, DIS3, DIS3L, DISP2, DKK3, DLGAP2, DLGAP4, DMXL2, DNAI4, DNAJC16, DNM1, DNMT1, DOCK4, DOK6, DOP1B, DPYSL2, DRAP1, DRC4, DSP, DST, DTNA, DUSP8, DUT,
DYNC1H1, DYNC1I2, DYNLT2B, DYRK1A, EBI3, EEA1, EEFSEC, EGR3, EHD4, EI24, EIF2S1, EIF4G1, EIF4H, ELAVL1, ELP2, EMC10, ENO2, ENPP4, ENSG00000131152, ENSG00000188223, ENSG00000256500, ENSG00000258677, ENSG00000260537, ENSG00000267228, ENSG00000283765,
ENSG00000285064, ENSG00000285130, ENSG00000285238, ENSG00000285542, ENSG00000285816, ENSG00000288674, ENSG00000291313, EP300, EPG5, EPHB3, EPRS1, ERBB4, ERC1, ERI3, ERP27, ETNK1, EXOC6, FAIM2, FAM120C, FAM13B, FAM161B, FAM199X, FAT1, FBXO31, FBXO38,
FBXO44, FBXO6, FBXO8, FEM1B, FERMT2, FHIP1B, FIP1L1, FKBP4, FMC1-LUC7L2, FMR1, FN3K, FNIP1, FNIP2, FOCAD, FOXN2, FRS2, FSCN1, FUNDC2, FUT9, FZD2, FZD3, G3BP2, GAA, GABBR1, GABPB1,
GABRA5, GABRD, GALC, GALNT16, GALNT2, GANAB, GAPVD1, GART, GATAD2B, GDE1, GFPT2, GGNBP2, GGT5, GLUD2, GNL1, GON4L, GORASP2, GRB2, GRIA2, GRIN1, GRIN2D, GRINA, GRM2, GRM5, GRM7,
GSK3B, GSPT1, GTPBP1, GUCY1A2, GYG1, H1-0, H1-4, H2AC20, H2BC21, H3-3A, HAPLN4, HAUS2, HDHD2, HECTD4, HECW1, HELZ, HERC1, HERC2, HERPUD1, HIBADH, HID1, HIPK1, HIPK2, HIRIP3, HIVEP2,
HNRNPLL, HSP90AA1, HSPA2, HSPA4L, HSPA8, HSPBAP1, HSPD1, HTT, HUWE1, HYCC2, IARS1, IARS2, ICE1, IFFO1, IFIH1, IGSF3, IK, IMPA1, INPP4A, INPP5B, INTS1, INTS11, IPO11, IPO7, IPO8,
IQCN, IRF2BP2, ITFG1, ITGA9, ITGB8, ITPKA, JAKMIP1, JAM3, JAZF1, KALRN, KAT6A, KAT6B, KBTBD2, KCND3, KCNJ12, KCNK12, KCNV1, KDM1A, KDM2A, KDM5D, KGD4, KHDC4, KIAA0513, KIDINS220, KIF16B,
KIF1B, KIF21A, KIF26A, KIF5A, KIF5B, KIF5C, KLF12, KLF3, KLHL3, KMT2D, KPNA6, KTN1, LAMC1, LAMTOR3, LASP1, LDB3, LEMD3, LGALSL, LIG3, LMTK3, LOC128031833, LONP2, LONRF1, LRP1, LRP5,
LRP6, LRRC4, LSM14B, LTBP1, LUC7L2, LUZP1, LYRM1, LYST, LZTS1, MACF1, MAFK, MAGI1, MAN2A2, MAP3K8, MAP6D1, MAPK3, MAPK8, MAPKBP1, MARCHF6, MARF1, MATR3, MBNL2, MDN1, MED12L, MED25,
MED8, MEF2A, MEGF10, MEI4, MEIS1, MEIS2, MEST, MET, MFAP1, MFSD6, MGA, MGAT4A, MICU3, MKRN2, MLLT3, MMS19, MMS22L, MOBP, MON2, MPI, MPP1, MRPL1, MRPL28, MRPL46, MRPL50,
MRTFB, MSANTD3-TMEFF1, MSL1, MSRB1, MT-ND4, MTA3, MTAP, MTMR1, MTMR12, MTMR4, MTURN, MXD1, MYADM, MYCBP2, MYH14, MYL6B, MYO1B, MYO5A, MYSM1, NAA50, NADK, NAMPT, NAPG, NAV1, NBN,
NBR1, NCK2, NDUFS1, NECTIN3, NEDD4L, NEK6, NELL1, NELL2, NEMP1, NEO1, NF1, NFAT5, NFIX, NFKB2, NFS1, NFX1, NFYC, NGLY1, NKAP, NLK, NOS1AP, NR1D2, NR3C1, NRDC, NSD1,
NSUN3, NT5DC2, NTPCR, NUDT16, NUP153, NUP62, NUP98, NYAP2, OGA, OGDH, OLFM1, OLFML2A, OPA1, ORC5, OTUD7B, PABPC1, PADI2, PAFAH1B1, PAK3, PALM2AKAP2, PAPSS2, PAQR8, PCBP1, PCBP2, PCDH17,
PCDH7, PCDHAC2, PCDHGC3, PCMT1, PCNP, PDE8A, PDHX, PDPK1, PDS5B, PEA15, PEAK1, PFDN1, PGAP1, PHAF1, PHAX, PHB1, PHB2, PHLPP1, PHLPP2, PHYHIPL, PIANP, PIGG, PIK3CB, PIK3R1, PIP4K2B,
PITPNC1, PITPNM2, PITPNM3, PITRM1, PLA2R1, PLAGL2, PLB1, PLCG1, PLD3, PLEC, PLEKHH1, PLOD1, PLS3, PLXNC1, PNPO, POGZ, POLA2, POLRMT, PPFIA2, PPIB, PPIP5K2, PPM1A, PPP1R12A, PPP1R13L, PPP1R9B,
PPP2R5D, PPP2R5E, PPP4R3B, PPP6C, PPTC7, PRDM4, PRDX1, PRDX3, PRDX5, PRICKLE1, PRKCE, PRMT9, PRPF3, PRPF8, PRRC2C, PSMA7, PSMC5, PSPC1, PTEN, PTGS1, PTPRF, PTPRR, PTPRZ1, PXDC1, PYGO1,
QSOX2, QTMAN, RAB14, RAB28, RAB3GAP1, RABEP1, RABEPK, RALBP1, RALY, RAN, RANBP2, RANBP3, RANBP6, RANGAP1, RAPGEF2, RAPGEF4, RAPGEFL1, RASGRF2, RB1CC1, RBM23, RBM26, RBM4, RC3H1, RC3H2, RCBTB1,
RCN2, RCOR3, RELCH, RER1, RFX7, RGPD5, RGPD6, RGPD8, RGS4, RHOBTB3, RHOT1, RNASEH2B, RNF130, RNF144A, RNF145, RNF152, RNF20, RNF213, RNF214, RP2, RPL31, RPS6KA3, RTF1, RTRAF, RYR2,
S1PR5, SART3, SASH1, SBF2, SCN2A, SCN3A, SCN8A, SCTR, SEL1L3, SEMA5A, SENP2, SENP5, SERBP1, SERTAD4, SERTM1, SESN1, SESN3, SF3B3, SGK3, SHANK1, SHANK2, SHISA7, SIAH2, SIPA1L1, SLC13A3,
SLC16A6, SLC20A1, SLC25A37, SLC25A46, SLC26A11, SLC30A1, SLC35F1, SLC39A13, SLC4A1AP, SLC4A8, SLC5A11, SLC7A11, SLC9A1, SLC9B2, SMAD5, SMAP2, SMC1A, SMG1, SNAP91, SNPH, SNRNP200, SNX27, SOCS4, SOD1, SON,
SOX4, SP1, SPAG9, SPAST, SPATS2, SPIN1, SPINT2, SPTB, SPTBN1, SRGAP3, SRP9, SRPRB, SRRM2, SRSF10, SRSF3, SSBP3, ST7, ST8SIA3, STARD8, STAT3, STAU2, STMN2, STRAP, STRBP, STT3A,
STX16, STX1A, STX7, STXBP3, SUGP2, SUZ12, SV2B, SYNCRIP, SYNE2, SYT14, SYT16, SYT17, TANC2, TAOK1, TAX1BP1, TBC1D12, TBC1D14, TBC1D20, TBC1D23, TBC1D30, TBC1D7, TBL1XR1, TCERG1, TEX10, TFG,
TGFBR1, TGFBR2, THAP4, THBS1, THRAP3, TIAM1, TLN2, TMA7, TMCC1, TMED8, TMEFF1, TMEM106B, TMEM106C, TMEM161B, TMEM242, TMEM263, TMEM50B, TMEM59L, TMEM87B, TNFAIP1, TNFRSF10B, TNPO1, TNRC6C, TNS1, TOR1AIP2,
TOR1B, TPCN1, TPP1, TRAM1, TRIM37, TRIM44, TRIM45, TRIM47, TRIM59-IFT80, TRIP12, TRIR, TRPC5, TRRAP, TSPAN5, TSR2, TTBK1, TTC3, TUG1, TYRO3, U2AF2, UBE2B, UBE2E1, UBE2V2, UBE4A, UBE4B,
UBFD1, UBN2, UBP1, UBQLN2, UBR2, UBR3, UGGT1, UHRF2, UNC13A, UPF1, UQCC1, UQCR10, UQCRC1, USP11, USP14, USP19, USP34, USP53, USP54, USP9X, UTRN, UVRAG, VAC14, VARS1, VIRMA,
VPS13A, VPS13D, VWF, WARS1, WDR33, WDR44, WDR6, WDR7, WNK1, WRAP73, XPNPEP1, XPNPEP3, XPO1, XPO7, XRCC6, YAP1, YEATS4, YIPF6, YPEL2, ZBTB20, ZBTB34, ZBTB37, ZBTB47, ZBTB6, ZBTB7A,
ZC3H13, ZC3H15, ZDHHC14, ZEB2, ZFHX4, ZFP36, ZFYVE1, ZFYVE28, ZMYM4, ZNF292, ZNF366, ZNF428, ZNF516, ZNF574, ZNF629, ZNF652, ZNF697, ZNF74
